Disease: Acoustic Neuroma
Species: Homo sapiens
Database: DisGeNET, all sources
UMLS: C0027859
Class: Neoplastic Process

Score 0.3 or more (1):
- NF2 (NF2, moesin-ezrin-radixin like (MERLIN) tumor suppressor)

Score 0.1 to 0.3 (3):
- HRAS (HRas proto-oncogene, GTPase)
- KARS1 (lysyl-tRNA synthetase 1)
- PRKAR1A (protein kinase cAMP-dependent type I regulatory subunit alpha)

Score below 0.1, mostly text-mined (127):
COX8A, ERBB2, LZTR1, EGFR, VEGFA, CCND1, SMARCB1, HEY2, AKT1, ERBB3, SMS, CXCR4, CRLF1, RSS, ABCA2, ABR, CAV1, EGF, FGF2, HGF, MT-CO2, PCNA, PTEN, PTGS2, TGFB1,
TNF, TP53, TSC1, CD274, MIR21, ABCA3, AQP1, AQP2, AQP4, AQP6, AR, ASL, BCL2, BDNF, BRAF, CASP8, CAT, CCND3, CCNH, CD44, CDKN1A, CDKN1B, CDKN2A, CSF1, CYP2E1,
EIF4A1, EIF4A2, EIF4E, EIF4G1, ENG, EPHB2, EPO, EPOR, ERBB4, ESR1, FGF1, FOLH1, MTOR, GDNF, GSTP1, NRG1, IFI27, IL6, ITGA4, KRAS, KRT81, KRT86, LAMP2, LIMK1, MDM2,
MET, MKI67, MMP2, MMP9, NF1, NOS3, NRTN, SLC26A4, PIK3CA, MAPK1, PSMD9, RB1, SCN5A, SLC12A2, SOD2, SPP1, STAT1, PRDX2, TGFA, THBS1, TSC2, WT1, SEMA3B, HBN1, KLF11,
NRP1, ARTN, CD163, ABCG2, PIEZO1, BASP1, ZNRD2, DCTN6, RASSF1, PEG10, TMED7, SMG8, TMEM165, MIB1, HMHB1, TRPV4, FSD1, FSD1L, PPP1R14A, NLRP3, IL34, ZAR1, TICAM2, MIR451A, TMED7-TICAM2,
MTCO2P12, H3P23
